Gene set: PMC3369932-pgen.1002751.s015.pdf-0-JAK1 JAK1
Species: Homo sapiens
Database: Enrichr library Rummagene kinases
Study: PMC3369932
Set type: gene sets mined from supplementary tables of open-access papers
Resource: https://rummagene.com/

Genes (12):
TWF1, RUNX1, RPL13A, DIP2A, NCOA3, NFIB, EFCAB14, ARID4B, FGD4, BICD2, ELK3, OTUD4
